NPS-1034
Homo sapiens, Probes & Drugs

Targets (5):
- MERTK (MER proto-oncogene, tyrosine kinase): biochemical pActivity 8.8
- FLT3 (fms related receptor tyrosine kinase 3): biochemical pActivity 7.2
- AXL (AXL receptor tyrosine kinase): biochemical pActivity 8.0
- MET (MET proto-oncogene, receptor tyrosine kinase): biochemical pActivity 7.32
- TYRO3 (TYRO3 protein tyrosine kinase): biochemical pActivity 8.0
